# roof plate of p2 (epithalamic roofplate)

Organism: Mus musculus
Source: Enrichr library Allen Brain Atlas
Set type: genes expressed above or below the brain average in a brain structure
Resource: http://www.brain-map.org/

Up-regulated or higher (301):
Ccin, CXORF23, Ctsc, Slc22a6, Itln1, Lefty2, Atf7, Mif4gd, Serpinb12, Mzt1, Rhbdd1, Adh4, Pnma5, Ly9, C3ORF67, Loxl2, Fcgrt, Serpini2, RNASET2, Gm2a, Hipk1, Ugt2a1, Adcy7, Otx2, Bcl3,
Ephx1, Irgc, Dnai3, Hp, Slc25a43, Fhad1, Vim, Csf3r, Dynlt4, C9ORF64, Bcl2a1a, Lrrc15, Adgrg6, Msx1, Efna4, Bdh2, Tekt3, Mmp14, Ccr2, Gpr179, Prelp, Cd209b, Cd63, Znrf4, Clec1a,
Opn1mw, Ppfibp2, Unc13d, Esr2, Kremen1, Slamf1, Ntsr2, Tmprss11a, Pkd1l1, Ca3, Haus6, Fzd10, Fancc, Fzd2, C1ORF192, 1700024G13Rik, Tm7sf3, Pgpep1l, Gucy2d, Muc15, Il1rn, Prpf4, Inhbe, Tmc7, Amhr2,
Gpr150, Slc10a2, Col4a3, Bcam, Hpx, Erich6b, Inmt, Slc35f2, Fcgr2b, Hpf1, Tekt1, Crx, Prps1l1, Myf5, Nlrc5, Cnmd, TTC30A, Ccl25, Cldn2, ZNF565, Notch3, Prps2, Padi2, Prdm6, Ankrd44,
Dab2, Ttc29, Rwdd3, Celsr1, Cd9, CYP4F22, Rln3, Stxbp3, Slc25a29, Ccdc180, Phldb2, Abca13, Frem1, Cradd, Txnip, Lrp5, Pole2, Ifne, Meig1, Pygl, Pde6c, Ppwd1, Gjb3, Dpys, Tmtc4,
Akna, C15ORF26, Sorbs3, Clec7a, Rin3, Sspo, Fads2, Lrrc46, Prrx1, Gdf5, Ggcx, Kirrel1, Fzd6, Nfkb2, Slf1, Bbx, Akr7a5, Gnpda2, Or6n1, Bcar3, Tekt4, Il1b, Slc24a1, Ggn, Stc2,
Birc3, Dock7, Cutc, Tmed1, Abcb10, Stab1, Ctrl, Cyp7b1, Sox17, Tacr2, Slc13a4, Hk2, Lrrc18, Lypd3, Ccdc13, Trim55, Tgfb1, Obi1, Slc5a8, Art5, Srd5a1, Hoxa4, Vezf1, Pglyrp3, Riiad1,
Pltp, UGT2B7, Tmem160, Gata5, Mad1l1, Elovl7, SAA2-SAA4, Agr3, Clec4a2, Pold1, Tlcd2, Cacna2d4, Tk1, Arpc1b, Tbpl2, Cd300lb, Kansl1l, Alpl, Six5, Adap2, Nlrp9b, Nyx, Cdk15, Gnb1l, Mr1,
C20ORF96, Abcc4, Ace, Elf1, Cyth2, Ubxn10, Tmem179b, Gc, Gys2, Kiss1r, Lrrc25, Rassf9, Itga1, C2ORF82, Pdgfrb, Smndc1, Kcnmb1, Gpr82, Mrm2, Icam1, Ttll9, C21ORF62, Capn10, Kiss1, Ms4a7,
Pax3, Rnase9, Colec10, Cst11, Nmur2, Lman1l, Rest, Bnc1, Musk, Serpinf2, Acot12, Edn1, Raver1, Itgb2, Ubqln2, Vsig2, Igfbp3, Id3, Igsf5, Sack1b, Dcst1, Tmem54, H2az2, Ciao2a, Gpr55,
Fhit, Spdef, Mfsd1, Cdc25c, C11ORF88, Zfp524, Dsg4, Or9q1, Usp53, Cngb3, Trp53inp1, Slc67a1, Csf1, Ednra, Crb1, Ifitm3, Ms4a8a, Taar5, Ptpn1, PIH1D3, Rsbn1l, Rbp3, Chrna3, Tmem64, Tbc1d25,
C9ORF9, Angptl7, C3ar1, Parp4, Mall, C2ORF61, Pkd2l2, Ccl17, Ahnak, Tnfsf8, Dok2, Man2b2, Zswim2, Il1rl1, Id1, Hgd, Foxa1, Zfp689, Rpgr, C10ORF128, Jpt2, Trip6, Chrna9, Dbi, F11r,
Oplah

Down-regulated or lower (300):
6430548M08Rik, Adam23, Add2, Agrp, Akap11, Akap6, Ank1, Ank3, Apom, Arhgef9, Art3, Atp2b2, Atp8a2, Atxn2, B3galt1, B3gnt8, B4galt5, Bax, Bri3bp, C15ORF52, C16ORF45, C1ORF116, C1ORF68, C1qtnf12, C21ORF91,
C2ORF47, C3ORF38, C3ORF62, C5ORF22, C6ORF136, C9ORF16, Camta1, Cand1, Casp3, Ccdc12, Ccdc88a, Cckar, Ccpg1, Cd1d1, Cdc42ep3, Cntn1, Col2a1, Cops8, Cox5a, Crem, Csdc2, Csnk1g2, Cspg4, Cuedc2, CXORF56,
Cybrd1, Cyfip2, Ddx1, Ddx46, Dennd2c, Dennd5a, Dhcr7, Dhx9, Dipk1b, Dmbx1, Dnajc15, Dnm3, Dnmbp, Dnttip1, Dvl2, Dync1li2, E2f4, Ece1, Efna3, Eid3, Eif4a3, Elovl4, Ensa, Epm2a, Eps15l1,
Evl, Fam199x, Fbf1, Fbrs, Fbxo2, Fkbp8, Galnt11, Gan, Ganc, Gap43, Gcdh, Gdi2, Gfi1b, Gfm2, Glra4, Gna15, Gng11, Got1, Grin1, Gripap1, Grm4, Gtf2f2, Hdlbp, Herc3, Hhipl1,
Hnrnpu, Hpcal1, Htr7, Il22ra1, Ilf2, Ina, Inpp5b, Insm1, Invs, Ipo9, Isg15, Isx, Itgb3, Jag2, Kcna1, Kcnab3, Kcnc1, Kcnc3, Kctd15, Kif20a, Kif22, Kif3a, Kin, Klc1, Klhdc2,
Klhl24, Larp4b, Lrrc41, Lrrc49, Mark2, Lpcat4, Metrnl, Micu1, Mmp19, Mrpl17, Mrpl3, Mrpl40, Mrpl43, Mrpl44, Mrpl45, Mrps12, Mrps5, Mta2, Naa10, Nae1, Nat10, Ndufa2, Negr1, Nfasc, Nfs1,
Nme1, Nmrk1, Nop10, Npm2, Nr4a2, Nsg1, Nsun2, Nudt15, Nudt9, Oaz2, Omg, Opa1, Oxr1, Oxtr, P4htm, Pam16, Pank4, Pcdh10, Pdcl, Pdilt, Pex14, Pfkfb3, Phtf1, Pik3ca, Pkn1,
Plekha1, Plk1, Pmm1, Pnck, Rbp7, Polr3c, Polr3gl, Ppm1k, Ppme1, Ppp2ca, Ppp2r2c, Praf2, Prkcsh, Prkdc, Rax, Psmb3, Psmd1, Psmd6, Ptpn22, Pyroxd1, Rab2a, Rab3gap2, Raly, Rasgef1a, Rbm38,
Rgs7, Riok2, Rnd3, Rnf208, Rnf34, Rraga, Rsad1, Rusc1, Saa1, Samd15, Sap30l, Sbsn, Scn2b, Sdcbp, Sertad1, Sf3b3, Sftpd, Sh3bgrl3, Slc20a1, Slc2a3, Slc35b2, Slc35b4, Slc36a1, Slc7a14, Slc7a6,
Slc9a1, Slc9a6, Snap47, Snn, Snrpb2, Snrpd1, Snu13, Socs5, Spata6, Ssr4, St7, Stmn3, Stn1, Stub1, Sugp2, Syt3, Tac1, Taf4, Tagln3, Tbl3, Tbr1, Tbx15, Tceal9, Tcf20, Tead4,
Tert, Tex264, Timm9, Tm9sf2, Tmem131, Tmem14a, Tmem19, Tmem218, Tmem242, Tmem35a, Tmem59l, Tmie, Tmod2, Tmub2, Tnfrsf12a, Tnnt3, Top1mt, Trnau1ap, Trpm2, Tubb3, Tuft1, Txlna, Uap1, Ubash3b, Ube2b,
Ube2c, Ube2l6, Ube2v1, Ubr4, Ugt1a1, Ulk4, Usp14, Usp20, Usp47, Usp48, Ust, Vps37b, Vps72, Yeats2, Yju2b, Zbtb38, Zfp112, Zfp143, Zfp287, Zfp553, Zfp771, Zfp804a, Zfr, Zic4, ZNF275
